trunk musculature
Mus musculus, Alliance of Genome Resources curated wild-type expression

Identifier: EMAPA:35888
Parent terms: part of trunk; part of skeletal musculature
Child terms with annotated genes: pectoral girdle and thoracic body wall musculature (126); intercostal muscle (109); abdomen musculature (57); back musculature (33)
Aspect: anatomical structure

Genes expressed here (51):
- Tnnt2 (troponin T2, cardiac): (TS21, RNA in situ) PMID:11331973; (TS24, RNA in situ) PMID:11331973
- Atp2a1 (ATPase, Ca++ transporting, cardiac muscle, fast twitch 1): (TS28, RT-PCR) PMID:22846424
- Baalc (brain and acute leukemia, cytoplasmic): (TS20, immunohistochemistry) PMID:15749074
- P2ry6 (pyrimidinergic receptor P2Y, G-protein coupled, 6): (TS23, immunohistochemistry) PMID:21413988
- Thbs3 (thrombospondin 3): (TS26, RNA in situ) PMID:8288588
- Ncam1 (neural cell adhesion molecule 1): (TS20, RNA in situ) PMID:1421527; (TS21, RNA in situ) PMID:1421527
- Clcn1 (chloride channel, voltage-sensitive 1): (TS28, RT-PCR) PMID:22846424
- Mef2b (myocyte enhancer factor 2B): (TS20, RNA in situ) PMID:8668199; (TS19, RNA in situ) PMID:8668199
- Parm1 (prostate androgen-regulated mucin-like protein 1): (TS19, RNA in situ) PMID:22766399; (TS20, RNA in situ) PMID:22766399
- Myod1 (myogenic differentiation 1): (TS27, RNA in situ) PMID:7532173; (TS19, RT-PCR) PMID:29555813; 4 more
- Tnnt1 (troponin T1, skeletal, slow): (TS24, RNA in situ) PMID:11331973; (TS21, RNA in situ) PMID:11331973
- Pax3 (paired box 3): (TS21, knock-in reporter) PMID:15132998; (TS20, RNA in situ) PMID:9675053; 1 more
- Tnnt3 (troponin T3, skeletal, fast): (TS24, RNA in situ) PMID:11331973; (TS26, immunohistochemistry) PMID:30889190; 1 more
- Itga4 (integrin alpha 4): (TS21, immunohistochemistry) PMID:7526952
- Mir666 (microRNA 666): (TS20, RNA in situ) PMID:27471470
- Pomc (pro-opiomelanocortin-alpha): (TS21, RNA in situ) PMID:29316344; (TS20, RNA in situ) PMID:29316344
- Pdgfa (platelet derived growth factor, alpha): (TS20, immunohistochemistry) PMID:7588258
- Myh3 (myosin, heavy polypeptide 3, skeletal muscle, embryonic): (TS26, RNA in situ) PMID:7532173; (TS22, immunohistochemistry) PMID:14643678
- Myog (myogenin): (TS23, immunohistochemistry) PMID:26586200; (TS25, RNA in situ) PMID:2045411; 3 more
- Pitrm1 (pitrilysin metallepetidase 1): (TS20, RNA in situ) PMID:19877269; (TS21, RNA in situ) PMID:19877269
- Synm (synemin, intermediate filament protein): (TS27, immunohistochemistry) PMID:15265691; (TS28, immunohistochemistry) PMID:15265691
- Fgf9 (fibroblast growth factor 9): (TS20, RNA in situ) PMID:10474167
- Des (desmin): (TS20, immunohistochemistry) PMID:9428409; (TS21, immunohistochemistry) PMID:9428409; 1 more
- Eya2 (EYA transcriptional coactivator and phosphatase 2): (TS20, RNA in situ) PMID:9006082; (TS19, RNA in situ) PMID:9006082
- Myf5 (myogenic factor 5): (TS22, knock-in reporter) PMID:15964993; (TS22, RNA in situ) PMID:8896984
- Tmsb4x (thymosin, beta 4, X chromosome): (TS20, RNA in situ) PMID:7739809
- Ldb3 (LIM domain binding 3): (TS28, RT-PCR) PMID:22846424
- Macf1 (microtubule-actin crosslinking factor 1): (TS22, RNA in situ) PMID:10601340
- Chrna1 (cholinergic receptor nicotinic alpha 1 subunit): (TS20, RNA in situ) PMID:1421527
- Mbnl2 (muscleblind like splicing factor 2): (TS28, RT-PCR) PMID:22846424
- Meox2 (mesenchyme homeobox 2): (TS19, immunohistochemistry) PMID:9118475
- Lama2 (laminin, alpha 2): (TS25, RNA in situ) PMID:8719886; (TS22, RNA in situ) PMID:8719886
- Acta2 (actin alpha 2, smooth muscle, aorta): (TS20, immunohistochemistry) PMID:10411402
- Grb10 (growth factor receptor bound protein 10): (TS22, immunohistochemistry) PMID:12829789; (TS22, knock-in reporter) PMID:12829789; 1 more
- Myh8 (myosin, heavy polypeptide 8, skeletal muscle, perinatal): (TS26, RNA in situ) PMID:7532173
- Nfix (nuclear factor I/X): (TS28, RT-PCR) PMID:22846424
- Met (met proto-oncogene, receptor tyrosine kinase): (TS21, RNA in situ) PMID:8631159
- Lmna (lamin A): (TS23, immunohistochemistry) PMID:2680424; (TS24, immunohistochemistry) PMID:2680424; 4 more
- Synpo2l (synaptopodin 2-like): (TS20, immunohistochemistry) PMID:21948713
- Rwdd2b (RWD domain containing 2B): (TS22, RNA in situ) PMID:10729227
- Pax7 (paired box 7): (TS19, RT-PCR) PMID:29555813; (TS24, immunohistochemistry) PMID:15964993; 1 more
- Gja1 (gap junction protein, alpha 1): (TS19, immunohistochemistry) PMID:21272575
- Skil (SKI-like proto-oncogene): (TS19, RNA in situ) PMID:8834472
- Myh1 (myosin, heavy polypeptide 1, skeletal muscle, adult): (TS23, immunohistochemistry) PMID:28569755
- Myf6 (myogenic factor 6): (TS25, RNA in situ) PMID:2045411
- Agrn (agrin): (TS26, immunohistochemistry) PMID:8653788
- Fgf7 (fibroblast growth factor 7): (TS22, RNA in situ) PMID:7655084; (TS24, RNA in situ) PMID:7655084
- Tmod1 (tropomodulin 1): (TS23, western) PMID:20368620
- Pitx2 (paired-like homeodomain transcription factor 2): (TS28, knock-in reporter) PMID:17166778; (TS22, immunohistochemistry) PMID:10822271
- Cdh15 (cadherin 15): (TS20, RNA in situ) PMID:9675053
- Sim2 (single-minded family bHLH transcription factor 2): (TS24, RNA in situ) PMID:8812055

Further genes annotated to more specific terms (230):
Aco1, Actc1, Actn2, Acyp2, Adam10, Adamts5, Adamtsl5, Adhfe1, Ahr, Akap9, Alb, Aldoart2, Amer1, Ank3, Ankrd1, Ankrd2, Ano1, Arhgap36, Arnt, Art5, Arx, Ascl2, Asic3, Asns, Atp1b4,
Atxn3, Aurka, Birc5, Bmp5, Btbd3, C1qtnf3, Ca13, Cacnb1, Capn2, Capn6, Casp3, Cdkn1c, Ceacam1, Cep164, Chrng, Cited1, Ckm, Cldn11, Clmn, Cluh, Cmklr1, Col14a1, Col9a3, Cryab, Csrp2,
Csrp3, Ctcf, Ctnna2, Cyp26a1, Dag1, Dcun1d5, Dgkb, Dmd, Dmpk, Dmwd, Dnajb5, Dnm1, Dpt, Dpyd, Dst, Egln3, Eno3, Enpp2, Epha3, Ephb3, Ephb4, Fap, Fgf5, Fgf6, Fgfr4,
Fgfrl1, Fhl1, Fhod3, Fibin, Filip1l, Flnc, Fndc5, Foxo1, Fzd2, Galnt17, Gap43, Gata4, Gdnf, Ghr, Gja5, Gjd4, Gpr83, Grb14, Gtf2ird1, Hacd1, Heatr1, Hes6, Hjv, Hmga2, Hoxa9,
Hpn, Hs3st3a1, Hs6st2, Htra1, Igf1, Igf2, Il16, Itga6, Itga7, Jade1, Lpl, Lrch2, Lrrc15, Lrrc32, Lrrcc1, Magel2, Mc1r, Meg3, Mir503hg, Mirg, Mki67, Mmp8, Msc, Mstn, Musk,
Myh10, Myh14, Myh2, Myh4, Myh7, Myh9, Myl1, Myl3, Myo18b, Myom3, Myoz1, Nat10, Nbn, Ncmap, Ndrg2, Ndufaf4, Nebl, Nefh, Nefm, Notch1, Notch2, Notch3, Nrk, Ntn1, Nup43,
Nxpe2, P4ha2, Pax1, Pcna, Pdlim7, Peg10, Pitx1, Plp1, Pmp22, Popdc2, Prkaca, Prkar1a, Prkd3, Prox1, Prrx1, Pvalb, Pxylp1, Pygm, Rapsn, Ren1, Rhpn1, Rian, Rock1, Rock2, Rrad,
Rspo3, Rtl1, Rxrg, Ryr1, Ryr3, Scx, Sec16b, Sema3b, Sema4b, Sema6b, Sepsecs, Serpina5, Serpinh1, Slc25a3, Slc5a6, Smtnl1, Sox8, Sox9, Spp1, Ssr4, Stat1, Stc1, Stx1a, Sun1, Sun2,
Sv2a, Sv2b, Sv2c, Syn1, Syn2, Syn3, Syne1, Syp, Syt1, Tead4, Tgfb1i1, Thbs4, Tmed2, Tmem14c, Tnfaip8, Tpm1, Tpm2, Trim54, Trub1, Uck2, Utrn, Vcam1, Vegfb, Vgll3, Wfikkn1,
Wls, Wt1, Zcchc12, Zfp354c, Zfp663
